# double-strand break repair via nonhomologous end joining

Organism: Dictyostelium discoideum
Source: Gene Ontology annotations
Aspect: biological process
Evidence codes: IBA biological aspect of ancestor; IDA direct assay; IEA electronic annotation; IMP mutant phenotype; ISS sequence or structural similarity

The repair of a double-strand break in DNA in which the two broken ends are rejoined with little or no sequence complementarity. Information at the DNA ends may be lost due to the modification of broken DNA ends. This term covers instances of separate pathways, called classical (or canonical) and alternative nonhomologous end joining (C-NHEJ and A-NHEJ). These in turn may further branch into sub-pathways, but evidence is still unclear.

Genes annotated directly (9):
- adprt1A (NAD+ ADP-ribosyltransferase): involved in, IDA PMID:21807880; IMP PMID:21807880
- dclre1 (DNA repair metallo-beta-lactamase domain-containing protein): acts upstream of or within, IMP PMID:21536833 | involved in, IBA
- DDB_G0284785 (hypothetical protein): involved in, IBA; IEA
- dnapkcs (DNA-dependent protein kinase subunit): acts upstream of or within, IMP PMID:21536833 | involved in, IEA
- ku70 (ATP-dependent DNA helicase): involved in, IEA; IBA
- ku80 (ATP-dependent DNA helicase): acts upstream of or within, IMP PMID:21536833; ISS PMID:16243037 | involved in, IEA; IBA
- mre11 (3'-5' exonuclease): acts upstream of or within, ISS PMID:16582628 | involved in, IBA
- xrcc1 (BRCT domain-containing protein): involved in, IEA
- xrcc4 (hypothetical protein): involved in, IBA; IEA

Genes annotated directly: involved in, IBA (4):
PNKP, DDB_G0282695, polB, lig4

Further genes annotated to more specific terms (3):
DDB_G0282679 DDB_G0283749 DDB_G0286539

Identifier: GO:0006303
Synonyms: NHEJ
Parent terms: is a double-strand break repair
Child terms with annotated genes: double-strand break repair via classical nonhomologous end joining (2); double-strand break repair via alternative nonhomologous end joining (1)
